Organism: Homo sapiens
Source: Orphanet rare diseases and associated genes

Associated genes (1):
- CARS2 (cysteinyl-tRNA synthetase 2, mitochondrial): disease-causing germline mutation(s), PMID:25787132 PMID:25361775

Disease: Combined oxidative phosphorylation defect type 27
A rare mitochondrial oxidative phosphorylation disorder characterized by a variable clinical phenotype including infantile onset of epileptic encephalopathy, hypotonia, global developmental delay, failure to thrive, complex movement disorder, and liver involvement, as well as childhood onset of severe myoclonus epilepsy, cognitive decline, progressive hearing and visual impairment, and progressive tetraparesis. Serum lactate may be increased, and brain imaging shows variable atrophy and white matter abnormalities.
Identifier: ORPHA:477774
Parent terms: is a Mitochondrial disorder due to a defect in mitochondrial protein synthesis; is a Neurometabolic disease; is a Rare syndromic intellectual disability without multiple congenital anomalies/dysmorphic syndrome
